# endoplasmic reticulum lumen

Organism: Homo sapiens
Source: Harmonizome dataset GO Cellular Component Annotations 2015
Set type: cellular component

The volume enclosed by the membranes of the endoplasmic reticulum. (Gene Ontology, GO_0005788)

Genes (191):
TXNDC16, COL11A1, COL10A1, COL27A1, COL4A6, COL6A3, COL11A2, EDEM2, P4HA1, GCG, DNAJC10, WNT3A, RDH5, TOR1B, MTTP, WNT5B, EDEM3, NTF4, ARSK, WNT1, PDIA6, POGLUT3, COL12A1, SELENOF, STS,
COL17A1, CFP, ERLEC1, ADAMTSL1, COL25A1, CLN6, UGGT2, GAS6, FKBP10, ARSF, TOR2A, RCN3, COL4A1, PDIA5, WNT6, CANX, WNT7B, THBS1, ADAMTS13, CASQ1, COL5A1, COL9A1, MYDGF, F9, TOR3A,
COL8A2, HSP90B1, PROZ, POGLUT1, HYOU1, TXNDC12, RCN1, CD4, CALR, ARSD, COL18A1, FMO1, COL16A1, ADAMTS5, HSPA5, ARSA, MZB1, GIP, COL4A4, CRTAP, COL7A1, FLT3, COL9A3, RCN2, APOA2,
BCHE, APOB, WNT5A, SHH, SLC27A2, COL24A1, SUMF2, MBTPS1, COL20A1, P3H2, ARSJ, PTPRN2, ADAMTS7, PDGFA, ERP27, PLAUR, TMEM43, APOA1, SERPINH1, PROC, COL1A2, COL5A2, TOR1A, PDGFC, ERO1A,
COL28A1, CALU, CES3, HRC, COL26A1, SIL1, COL4A5, WNT4, COL22A1, WNT3, PDGFB, COL1A1, P4HA3, GPX7, PDIA3, COL15A1, COLGALT2, ADAMTSL4, GBF1, TRDN, PDIA4, GHRL, COL6A1, DNAJC3, SRL,
P3H1, PPIB, EDN1, TXNDC5, COLGALT1, COL5A3, PDIA2, GPX8, CASQ2, OS9, WNT7A, F10, MINPP1, F7, CERCAM, COL3A1, ARSI, FKBP14, RNASET2, FKBP7, FOXRED2, CES2, PACS2, ARSH, CNPY3,
CYP2W1, F2, ARSB, LRPAP1, COL19A1, RESP18, COL14A1, PRKCSH, ARSL, CALR3, SDF2L1, DNAJB11, COL2A1, P3H3, SPON1, COL8A1, DNAJB9, H6PD, COL13A1, B2M, P4HB, POGLUT2, COL23A1, ERAP1, EOGT,
GANAB, ARSG, COL21A1, COL4A2, ERAP2, PDGFD, ERP44, INS, CES1, ERP29, SUMF1, P4HA2, COL9A2, UGGT1, COL4A3, COL6A2

Link: http://amigo.geneontology.org/amigo/term/GO:0005788
